# PMC7547073 F2

Organism: Homo sapiens
Source: Enrichr library PFOCR Pathways 2023
Set type: genes read from a pathway figure of a published paper
Resource: https://pfocr.wikipathways.org/

Genes (26):
ARAF, AXIN2, BAD, BAX, BCL2, CASP3, CASP9, CCND1, CTNNB1, CYCS, DCC, FOS, JUN, KRAS, LEF1, MAK, MAP2K1, MAPK1, MYC, PIK3CA, RAC2, RALGDS, SMAD4, TGFB3, TGFBR2,
TP53

Study: PMC7547073
